C-X3-C chemokine receptor activity
Macaca mulatta, Gene Ontology annotations

Combining with a C-X3-C chemokine and transmitting the signal from one side of the membrane to the other to initiate a change in cell activity. A C-X3-C chemokine has three amino acids between the first two cysteines of the characteristic four-cysteine motif.

Identifier: GO:0016495
Parent terms: is a chemokine receptor activity
Aspect: molecular function
Evidence codes: IEA electronic annotation

Genes annotated directly (1):
- CX3CR1 (C-X3-C motif chemokine receptor 1): enables, IEA
